# mir-218

Organism: Mus musculus
Source: miEAA, miRBase Family precursor

microRNAs (2):
- mmu-mir-218-1
- mmu-mir-218-2
